GO term: ornithine decarboxylase activity
Species: Mus musculus
Database: Gene Ontology annotations
Description: Catalysis of the reaction: L-ornithine + H+ = CO2 + putrescine.
Identifier: GO:0004586
Parent terms: is a carboxy-lyase activity
Aspect: molecular function
Evidence codes: IBA biological aspect of ancestor; IDA direct assay; IEA electronic annotation; ISO sequence orthology

Genes annotated directly (2):
- Azin1 (antizyme inhibitor 1): enables, IBA
- Odc1 (ornithine decarboxylase, structural 1): enables, IDA PMID:16916800; IDA PMID:24967154; IDA PMID:8328969; IEA; 2 more

Shown not to apply (1):
- Azin2 (antizyme inhibitor 2): enables, IDA PMID:16916800; IBA
